Organism: Drosophila melanogaster
Source: Gene Ontology annotations
Aspect: biological process
Evidence codes: IBA biological aspect of ancestor

Genes annotated directly (1):
- Polr1H (RNA polymerase I subunit H): involved in, IBA

GO term: termination of RNA polymerase I transcription
A transcription termination process that completes the production of a ribosomal RNA transcript. RNAP I termination requires binding of a terminator protein to specific sequences downstream of the transcription unit.
Identifier: GO:0006363
Synonyms: RNA polymerase I transcription termination; transcription termination from Pol I promoter; transcription termination from RNA polymerase I promoter
Parent terms: is a DNA-templated transcription termination; part of transcription by RNA polymerase I
